Organism: Homo sapiens
Source: miEAA, miRPathDB GO Biological process mature

microRNAs (3):
- hsa-miR-199a-3p
- hsa-miR-30c-5p
- hsa-miR-342-5p

microRNA set: heme biosynthetic process
